Pathway: altered DNA modification pathway
Species: Rattus norvegicus
Database: Rat Genome Database Pathway Ontology annotations
Description: A DNA modification pathway that deviates from what its normal course should be. Mutations in the writer, reader or eraser categories of DNA modification have been implicated in several developmental abnormalities and human malignancies.
Identifier: PW:0001410
Parent terms: is a DNA modification pathway; is a altered chromatin modification pathway
Evidence codes: ISO sequence orthology

Genes annotated directly (1):
- Mbd4 (methyl-CpG binding domain 4 DNA glycosylase): ISO PMID:24004570
